Gene set: 500 top downregulated genes from SARS-CoV-2 infection at 72 HPI from GSE157852
Species: Homo sapiens
Database: Enrichr library COVID-19 Related Gene Sets 2021
Study: GSE157852
Set type: gene sets from coronavirus studies: infection signatures, host interactors and screen hits
Resource: https://maayanlab.cloud/covid19/

Genes (411):
A2ML1, ABCA4, ABCA5, ACADSB, ACSL6, ACSS1, ACVR1C, ADAMTS18, ADAMTSL3, ADCY9, ADD3, ADGB, ADHFE1, ADI1, AFF1, AGBL2, AGL, AIM2, ALDH6A1, AMY2B, ANKEF1, ANKRD44, ANO5, ANP32B, ANXA4,
APPL2, AQP1, AQP4, ARHGAP20, ARMCX4, ARR3, ASB9, ASXL3, ATP11C, ATP13A5, ATP1A2, ATP2B2, ATP2B3, ATP2C1, ATP8A1, BLNK, BRS3, BTN3A1, BUB1B, C1S, CA14, CA2, CACNA2D3, CACNA2D4, CACNB4,
CALML4, CALN1, CAMK4, CAPSL, CCDC141, CCDC148, CCDC178, CCDC28A, CCSAP, CDCA7, CDH3, CDHR1, CDKL2, CDKN1C, CIMAP3, CKMT1A, CLDN19, CLDN2, CLDN5, CLUL1, CLXN, CMPK2, CNGB1, COBLL1, COL10A1,
COL21A1, COL4A3, COLEC12, COLQ, COX14, CPA2, CPE, CPEB3, CPS1, CPXM2, CRHR2, CRYL1, CSGALNACT1, CTSK, DCN, DCUN1D2, DENND2C, DENND4A, DGAT2, DGKB, DGKE, DGKG, DHRS3, DIRAS2, DMXL2,
DNAH11, DNER, DNMBP, DOCK8, DOCK9, DPY19L2, DYNLRB2, ECEL1, EDA, EFHC2, ELL3, EMX2, ENPP1, ENPP4, ENPP5, ENTPD1, EPB41L4B, EPHX1, EPHX2, ERMP1, ESRRG, EXOC6, EYA1, FABP6, FAM107A,
FAM13A, FAM167A, FAM180A, FAM184A, FAM216B, FAM227A, FAM81B, FARS2, FBP2, FCHSD2, FGD4, FGFR2, FOLR1, FREM2, FZD5, GABRA3, GABRR1, GALNT12, GALNT5, GAS2L3, GCLM, GDF11, GIPC2, GLYATL1, GMCL1,
GNA14, GOLGA6L9, GPC3, GPC6, GPHN, GPM6A, GPR155, GPR85, GRHL1, GRIA3, GRIK1, GSTM2, HDC, HERC6, HIF3A, HLA-DRA, HMGN3, HORMAD2, HPGD, HS6ST3, HSD17B12, HSD17B4, HVCN1, ID2, IDH1,
IFI30, IFI6, IFIT1, IGDCC3, IGFBP5, IL5RA, INSR, ITM2A, ITM2B, ITPR1, JAK2, JPH1, KATNAL2, KCNA1, KCNA5, KCNE2, KCNJ13, KCNS3, KCTD6, KDR, KIF21A, KIT, KLHL24, KLHL3, KLHL31,
KSR1, LAMB1, LDB2, LETMD1, LIM2, LINGO2, LMBRD1, LMO3, LRIT2, LRP2BP, LRRC18, LRRN2, LRRTM4, LUC7L3, LY75, LYN, MAP2K5, MAP3K19, MARK3, MASP1, MED12L, MERTK, MLLT3, MMS22L, MOB1B,
MORN5, MPC1, MPC2, MPP1, MTRF1L, N4BP2L1, NAAA, NAPB, NCKAP5, NDNF, NEB, NEK5, NELL2, NHLRC2, NID2, NIM1K, NPL, NPR2, NPR3, NPY1R, NR3C2, NRN1, NSUN7, NUCB2, NUDT16,
NUDT19, NUDT7, NWD1, OCA2, OCLN, OPCML, PACRG, PAIP2B, PALMD, PARM1, PCP4, PDE8A, PDZRN4, PEX11A, PHYHIPL, PI4K2B, PLA2G1B, PLA2G4A, PLAG1, PLCL1, PLD1, PLEKHA6, PPARA, PPARGC1A, PPP1CC,
PPP1R1B, PPP4R4, PRELID2, PRKCQ, PRND, PRNP, PROS1, PRRG4, PSAP, PTER, PTGS1, PTPRC, PTPRD, PVALB, RAB11FIP2, RAB3IP, RAB4A, RABGAP1L, RAPGEF5, RCBTB2, RDM1, REPS2, RGS22, RGS9BP, RNF144A,
RNPC3, ROR2, RORA, RPL13A, RSAD2, RTN4, S1PR1, SATB1, SATB2, SCAI, SCG5, SCML1, SCN11A, SEC14L5, SEMA4G, SEMA6D, SERF2, SERINC5, SERPIND1, SERPINF1, SERPING1, SERTM1, SESN3, SFMBT2, SKIDA1,
SLC13A4, SLC15A2, SLC17A8, SLC18B1, SLC20A2, SLC22A8, SLC23A2, SLC24A4, SLC25A12, SLC25A27, SLC26A3, SLC2A12, SLC35F5, SLC39A12, SLC40A1, SLC41A1, SLC44A1, SLC46A3, SLC4A10, SLC4A4, SLC4A5, SLC5A3, SLC5A5, SLC5A6, SLC9D1,
SMARCA2, SNCAIP, SNED1, SNTG1, SORL1, SOSTDC1, SOX5, SPAG6, SPAG8, SPATA6L, SPOCK1, SPTLC3, SPZ1, SRSF5, SSBP2, ST3GAL5, STARD4, STC1, STEAP1B, STOX1, SVOPL, TACR3, TANC2, TBC1D31, TBL1X,
TDRD3, TDRD7, TEX15, TGFBR3, THRB, TIGD4, TMEM116, TMEM14A, TMEM170A, TMEM245, TMEM50B, TMEM59, TMT1A, TPP1, TRPM1, TRPM3, TRPM7, TSPAN7, TTC23L, TTLL7, TTLL9, TTR, TYRP1, UGT2A1, UPP2,
UQCRB, USH2A, USP2, VAT1L, VWA3A, WDR91, WFIKKN2, WSCD2, ZFYVE16, ZNF483, ZNF540
